TBX21 (T-box transcription factor 21)
Homo sapiens, ChEA3, ARCHS4 co-expression library

Content: the 300 genes whose expression follows the factor's most closely across public RNA-seq samples

Co-expressed genes (300):
RINL RNPEPL1 RPS27P23 ITGAM CHST12 AKNA ITGAL PRF1 IL2RB CORO1A CD7 RAC2 LSP1 EFHD2 ZAP70 HLA-E NKG7 ARHGAP30 HLA-A RASAL3 GPSM3 TXNDC11 HLA-B CD247 ARHGEF1
ARHGAP45 ADGRE5 ABHD17A TBC1D10C WAS LIMD2 MYO1F ICAM3 FMNL1 WIPF1 STK10 CD3E RNF166 SUN2 ADAM8 SASH3 DEF6 BTN3A1 RAB29 HLA-C RASGRP2 GZMM HCLS1 CCDC88B GMIP
RASSF5 MYO1G CSK MOB3A PTPRCAP CD37 FGD3 FGR PIK3CD CD53 CX3CR1 KLF2 SIPA1 ITGB2 ARRB2 TAP1 PSD4 CYTH1 PSTPIP1 TGFB1 SH2D2A TXNIP TMC8 PPP1R18 PTPRC
CYTH4 SELPLG CXCR1 LCP1 ABTB1 TMC6 ARHGAP25 S1PR5 S1PR4 R3HDM4 ACAP1 ZDHHC18 GRK2 SEMA4D NFAM1 CARD11 TNFRSF1B LCP2 IRF1 CYBA ETS1 BFSP1 NBEAL2 PTPN6 RIN3
SHKBP1 IL2RG SMAP2 LAT DPEP2 PARP15 IKZF1 IFITM2 SH3BP1 STAT6 ARHGAP4 B2M GRK6 DOK2 NMUR1 FAM78A FCGR3A YPEL3 DENND1C CST7 CCDC88C CD300A CEACAM3 VASP RGS14
LITAF IL16 CXCR2 BIN2 GIMAP1-GIMAP5 ATG16L2 ATP2A3 NLRC5 CLIC3 PLCB2 PCED1B LAPTM5 EVI2B SPI1 CTSW APBB1IP CD6 EVL SEPTIN1 LFNG RGS19 CD48 TCIRG1 THEMIS2 CFP
GIMAP4 FYN CD8A FPR1 TNFRSF10C LRRC25 RASGRP4 HCST JAML FRAT1 RIPOR2 RPS6KA1 SECTM1 MAP4K1 ARHGDIB ARHGAP27 TAGAP TRAF3IP3 INPP5D PLAC8 NCF1C LILRB3 KLF13 NLRC3 NADK
IL10RA RAB43 SELL CCND3 FFAR2 NCF1 XPO6 RHOG AOAH HCK GNAI2 CHMP4A VAV1 RASA3 RARA MMP25 DENND2D TRAC ARAP1 ABCA7 PSMB9 TRANK1 CCR3 STAT5B NCF1B
SLC12A9 GBP2 PHOSPHO1 NLRP1 PTK2B NCF2 FCMR RBM38 SIGIRR PARVG ADGRE3 TNFRSF14 CD52 TFEB RPS2P2 ADGRG3 CARD16 PRKD2 ZBP1 FAM157A SLAMF6 UNC13D P2RY13 P2RY8 LILRA2
MNDA GMFG ADCY7 GNLY MSN DOCK8 GLIPR2 FPR2 CDC42SE1 IRF9 FCGR3B PYHIN1 PROK2 PREX1 GIMAP7 SIT1 PRR5L LIME1 DOK3 CSNK1G2 TIPE2 HCG27 SAP25 FLOT2 HLA-J
PSMB10 TSC22D4 CARMIL2 MLLT6 PLEKHF1 ARHGEF3 FYB1 FAM53B GIMAP6 GIMAP1 CCL5 GLT1D1 LRCH4 PPM1M VNN2 DOCK2 HEBP2 LCK TCF7 PXN ITK CYTIP NCF4 SIRPB2 FRAT2
APOBEC3G SIRPB1 TRBC2 PLAAT4 CASP8 CAPZB SYTL1 ALOX5 CSF3R LILRA6 ABI3 TYK2 TAP2 CD2 IL18RAP RASSF3 RNF149 BTN3A3 TLR8 LILRA5 IL4R FLI1 CNN2 EML3 KLRD1
